Organism: Mus musculus
Source: RegNetwork

Targets (183):
2010003K11Rik, Abcf3, Adam17, Adgrb3, Aloxe3, Alpl, Alx1, Anxa4, Asgr2, B4galt5, Bcl11a, Bcl3, Bfsp1, Bub1, Camk2g, Ccdc51, Cct2, Cd248, Cercam, Cgref1, Chd4, Chrng, Cic, Cltc, Cntfr,
Creb3l3, Ctsk, Cul5, Cxxc4, Dab1, Dguok, Dpy30, Dusp8, Ebf4, Eif4g2, Elf4, Emcn, Eppin, Eps8, Etnk1, Fabp5, Fam107b, Fas, Fat1, Fhip1b, Fmr1, Fndc5, Foxp2, Frmpd4, Fubp1,
Gadl1, Gga2, Glis3, Gnb5, Golph3, Gria1, Gtf3c4, H1f4, Haus4, Hcfc1r1, Hexim1, Hirip3, Hnrnpa1, Hoxd1, Hrh1, Hs6st2, Htr4, Ier5, Igf1, Igf1r, Igfbp6, Irag1, Jade1, Jph4, Kdm2b,
Kif3b, Kmt2c, Kmt5b, Lbp, Lrrc63, Map3k8, Msra, Mterf4, Myl12a, Mzb1, Nckap1l, Nefl, Nfat5, Nfkbid, Nrep, Nup98, Oma1, Oosp1, Otoa, Otud3, Pak5, Pard6a, Pcf11, Pde10a, Pecam1,
Peg10, Phip, Pitpna, Piwil1, Pld1, Pnpla6, Prps1, Prr3, Prr9, Prune2, Ptdss1, Qki, Rab30, Rbm12, Rgs10, Riiad1, Rps6kl1, Rraga, Rwdd1, Safb, Scd4, Sec24d, Shh, Shtn1, Sit1,
Slc13a1, Slc25a14, Slc25a44, Slc26a7, Slc35f3, Sncaip, Snx2, Spaca6, Sqor, Stau2, Steap4, Stum, Stx4a, Tbx18, Tceal5, Tceanc2, Teddm2, Tgfa, Thop1, Tmcc2, Tmem106b, Tmem178b, Tmem216, Tmem25, Tmem35a,
Tmem63c, Tmod1, Tmub1, Traf3, Trappc11, Trem1, Trio, Tshz1, Ttbk2, Tvp23b, Twf2, Ubp1, Ulk3, Upf2, Uqcc1, Usp15, Usp19, Usp5, Vamp5, Vps35, Washc5, Wfdc6a, Wfdc6b, Ypel3, Ywhag,
Yy1, Zbtb34, Zdhhc5, Zfp53, Zfp553, Zfp704, Zpr1, Zscan12

Regulator: mmu-miR-493-3p
